# ribonucleotide excision repair

Organism: Nakaseomyces glabratus CBS 138
Source: Gene Ontology annotations
Aspect: biological process
Evidence codes: IEA electronic annotation

The pathway by which a ribonucleotide is removed from DNA and replaced by a deoxyribonucleotide. The ribonucleotide is incised by RNase H2, and further excised by an endonuclease. The resulting 1 nt gap is then repaired by DNA polymerase and DNA ligase.

Genes annotated directly (1):
- CAGL0J10208g: acts upstream of or within, IEA

Identifier: GO:1990516
Parent terms: is a mismatch repair involved in maintenance of fidelity involved in DNA-dependent DNA replication
